Organism: Mus musculus
Source: Mouse Genome Informatics, Mammalian Phenotype annotations of single-gene genotypes

Genes whose perturbation gives this phenotype (33):
- Adig (adipogenin): Adig<tm1.1(KOMP)Vlcg>/Adig<tm1.1(KOMP)Vlcg> PMID:33691105
- Akr1b7 (aldo-keto reductase family 1, member B7): Akr1b7<tm1.1Anm>/Akr1b7<tm1.1Anm> PMID:22851578
- Apmap (adipocyte plasma membrane associated protein): Apmap<tm1.2Jgbs>/Apmap<tm1.2Jgbs> PMID:28559441
- Aqp7 (aquaporin 7): Aqp7<tm1Ask>/Aqp7<tm1Ask> PMID:15746100
- Arhgef11 (Rho guanine nucleotide exchange factor 11): Arhgef11<tm1.1Mak>/Arhgef11<tm1.1Mak> PMID:26512886
- Bscl2 (BSCL2 lipid droplet biogenesis associated, seipin): Bscl2<tm1.1Lchan>/Bscl2<tm1.1Lchan> PMID:24358199
- Ccdc92 (coiled-coil domain containing 92): Ccdc92<tm1a(KOMP)Mbp>/Ccdc92<tm1a(KOMP)Mbp> PMID:36594018
- Coprs (coordinator of PRMT5, differentiation stimulator): Coprs<tm1.1Efab>/Coprs<tm1.1Efab> PMID:25681392
- Crtc3 (CREB regulated transcription coactivator 3): Crtc3<tm1Mmy>/Crtc3<tm1Mmy> PMID:21164481
- Cyth3 (cytohesin 3): Cyth3<tm2a(KOMP)Wtsi>/Cyth3<tm2a(KOMP)Wtsi> PMID:30837656
- Dbi (diazepam binding inhibitor): Dbi<tm1Smdp>/Dbi<tm1Smdp> PMID:24316079
- Ecscr (endothelial cell surface expressed chemotaxis and apoptosis regulator): Ecscr<tm1a(KOMP)Wtsi>/Ecscr<tm1a(KOMP)Wtsi> PMID:26692198
- Eif4ebp1 (eukaryotic translation initiation factor 4E binding protein 1): Eif4ebp1<tm1Nso>/Eif4ebp1<tm1Nso> PMID:11590436
- Fam13a (family with sequence similarity 13, member A): Fam13a<tm1e(KOMP)Wtsi>/Fam13a<tm1e(KOMP)Wtsi> PMID:29386390
- Ffar4 (free fatty acid receptor 4): Ffar4<tm1(KOMP)Vlcg>/Ffar4<tm1(KOMP)Vlcg> PMID:27853148
- Fgf21 (fibroblast growth factor 21): Fgf21<tm1Lex>/Fgf21<tm1Lex> PMID:27853148
- G0s2 (G0/G1 switch gene 2): G0s2<tm1(KOMP)Vlcg>/G0s2<tm1(KOMP)Vlcg> PMID:24194501; G0s2<tm1Jgte>/G0s2<tm1Jgte> PMID:25381555
- Irx3 (Iroquois related homeobox 3): Irx3<tm1Hui>/Irx3<tm1Hui> PMID:24646999
- Jmjd8 (jumonji domain containing 8): Jmjd8<em1Kaso>/Jmjd8<em1Kaso> PMID:34957483
- Kbtbd2 (kelch repeat and BTB (POZ) domain containing 2): Kbtbd2<m1Btlr>/Kbtbd2<m1Btlr> PMID:27708159
- Lgals12 (lectin, galactose binding, soluble 12): Lgals12<tm1Ftl>/Lgals12<tm1Ftl> PMID:21969596
- Lipe (lipase E, hormone sensitive type): Lipe<tm1Ishi>/Lipe<tm1Ishi> PMID:10639158; Lipe<tm1Rze>/Lipe<tm1Rze> PMID:11717312
- Lpin1 (lipin 1): Lpin1<fld>/Lpin1<fld> PMID:10884287
- Ncor2 (nuclear receptor co-repressor 2): Ncor2<Gt(RRM275)Byg>/Ncor2<+> PMID:20371609
- Nr2c2 (nuclear receptor subfamily 2, group C, member 2): Nr2c2<tm1Amj>/Nr2c2<tm1Amj> PMID:20864514
- Pck1 (phosphoenolpyruvate carboxykinase 1, cytosolic): Pck1<tm1.1Lre>/Pck1<tm1.1Lre> PMID:11792850
- Plin3 (perilipin 3): Plin3<tm1.1Jbki>/Plin3<tm1.1Jbki> PMID:29440067
- Pparg (peroxisome proliferator activated receptor gamma): Pparg<tm1Yec>/Pparg<tm1Yec> PMID:15249658; Pparg<tm2Avp>/Pparg<tm2Avp> PMID:15919792
- Prdx3 (peroxiredoxin 3): Prdx3<tm1Hjha>/Prdx3<tm1Hjha> PMID:21902452
- Sat1 (spermidine/spermine N1-acetyl transferase 1): Sat1<tm1Alh>/Sat1<tm1Alh> PMID:17189273
- Serpina3c (serine (or cysteine) peptidase inhibitor, clade A, member 3C): Serpina3c<em1Smoc>/Serpina3c<em1Smoc> PMID:35436587
- Sorbs1 (sorbin and SH3 domain containing 1): Sorbs1<tm1Krc>/Sorbs1<tm1Krc> PMID:17351624
- Tchp (trichoplein, keratin filament binding): Tchp<tm1Inag>/Tchp<tm1Inag> PMID:33691104

Further genes annotated to more specific terms (11):
Prxl2a, Sugct, Lepr, Retnlb, Nlrp3, Prkag2, Rhbdf2, Ninj2, Ddit3, Mc4r, Osmr

Phenotype: abnormal white adipose tissue physiology
any functional anomaly in the connective tissue consisting of fat-storing cells and arranged in lobular groups or along minor blood vessels
Identifier: MP:0005670
Synonyms: abnormal BAT physiology
Parent terms: is a abnormal adipose tissue physiology
Child terms with annotated genes: abnormal white adipose tissue apoptosis (1); white adipose tissue inflammation (13)
